# Antisocial behavior

Organism: Homo sapiens
Source: DisGeNET, all sources
Class: Mental or Behavioral Dysfunction

Score 0.1 to 0.3 (3):
COMT, MAOA, SLC6A4

Score below 0.1, mostly text-mined (48):
DRD4 HTR1B ALDH2 SLC6A3 ALLC BDNF DRD2 OXTR TPH1 WASF1 MTA2 WASF2 MMD ADH1B ASIP ASPA C3 CHRM2 CHRNB3 CLTA CRHR1 DBH DRD3 FLT4 GABRA2
GABRG1 GRM7 GYPA GUCY2D LIPA OXT SERPINE2 PTPRC SMARCA1 CHRNA6 PKD2L1 HTR3B ATG5 MED12 WASF3 A1CF DUSP13B MARCHF1 ROPN1L PPP1R1B TPH2 OR2AG1 ASPM

UMLS: C0233523
